Menkes disease
Drosophila melanogaster, Alliance of Genome Resources disease annotations

An inherited disorder of copper metabolism transmitted as an X-linked trait and characterized by the infantile onset of HYPOTHERMIA, feeding difficulties, hypotonia, SEIZURES, bony deformities, pili torti (twisted hair), and severely impaired intellectual development. Defective copper transport across plasma and endoplasmic reticulum membranes results in copper being unavailable for the synthesis of several copper containing enzymes, including PROTEIN-LYSINE 6-OXIDASE; CERULOPLASMIN; and SUPEROXIDE DISMUTASE. Pathologic changes include defects in arterial elastin, neuronal loss, and gliosis. (From Menkes, Textbook of Child Neurology, 5th ed, p125)

Identifier: DOID:1838
Synonyms: congenital hypocupremia; congenital hypocupremias; copper transport disease; kinky hair disease; kinky hair diseases; kinky hair syndrome
Parent terms: is a syndrome; is a hair disease; is a metal metabolism disorder; is a Metabolic Brain Diseases, Inborn; is a X-Linked Intellectual Developmental Disorders
Evidence codes: IEA electronic annotation

Associated genes (2):
- ATP7 (ATP7): implicated, CEA (ATP7<ΔP17>) PMID:16251357; CEA (P{UAS-ATP7.FLAG}unspecified) PMID:25322772; CEA (P{UAS-ATP7.RNAi}unspecified) PMID:20038716 | implicated via orthology, IEA based on ATP7A (Hsa), Atp7a (Mmu), CCC2 (Sce), atp7a (Dre), cua-1 (Ce; IEA based on ATP7A (Hsa)
- slmb (supernumerary limbs): implicated, CEA (P{GD10682}unspecified) PMID:32502619; CEA (P{KK108569}unspecified) PMID:32502619
